# Dopaminergic neurons, Brain

Organism: Homo sapiens
Source: ScType database
Tissue: Brain

Expressed markers (9):
- LMX1B (LIM homeobox transcription factor 1 beta)
- SLC6A3 (solute carrier family 6 member 3)
- KCNJ6 (potassium inwardly rectifying channel subfamily J member 6)
- FOXA2 (forkhead box A2)
- NR4A2 (nuclear receptor subfamily 4 group A member 2)
- PPP1R1B (protein phosphatase 1 regulatory inhibitor subunit 1B)
- TH (tyrosine hydroxylase)
- DBH (dopamine beta-hydroxylase)
- SLC6A2 (solute carrier family 6 member 2)
